GO term: immune system development
Species: Macaca mulatta
Database: Gene Ontology annotations
Description: The process whose specific outcome is the progression of an organismal system whose objective is to provide calibrated responses by an organism to a potential internal or invasive threat, over time, from its formation to the mature structure. A system is a regularly interacting or interdependent group of organs or tissues that work together to carry out a given biological process.
Identifier: GO:0002520
Parent terms: is a immune system process; is a system development; is a animal gross anatomical part developmental process
Child terms with annotated genes: somatic diversification of immune receptors (30); tolerance induction (9); hematopoietic or lymphoid organ development (30)
Aspect: biological process
Evidence codes: IBA biological aspect of ancestor; IEA electronic annotation

Genes annotated directly (2):
- CACNA1C (calcium voltage-gated channel subunit alpha1 C): involved in, IEA
- GATA3 (GATA binding protein 3): involved in, IBA

Further genes annotated to more specific terms (67):
BATF, CXCL13, PRKDC, YY1, CDH17, PITX2, ZBTB1, HAVCR2, SBDS, TRAF3IP2, NKX2-5, POLQ, ZBTB46, HAND2, LTBR, FGF10, CXCR5, AICDA, LIG4, PTPRC, TCF21, NHEJ1, SMC4, FADD, ADAM17,
REV1, RAG1, BAP1, FOXN1, SAMHD1, FOXE1, RAG2, CTNNBL1, EPHB3, CD40LG, SHH, MLH1, MSH3, ARTN, DCAF1, ICOS, MCM3AP, NBN, LYN, RIPK3, ACOD1, HES1, FOXJ1, SMC2, CITED2,
SANBR, LRP5, CYREN, AIRE, NXPE3, LRRC17, MSH2, XRCC4, TNFAIP3, EXOSC3, PCID2, HMCES, MAMU-E, TCF3, PMS2, PCYT1A, TP53
